microRNA set: ZSCAN23
Species: Homo sapiens
Database: miEAA, miRTarBase mature

microRNAs (10):
- hsa-miR-215-3p
- hsa-miR-6833-3p
- hsa-miR-6773-3p
- hsa-miR-627-3p
- hsa-miR-4753-3p
- hsa-miR-4768-5p
- hsa-miR-3682-5p
- hsa-miR-335-5p
- hsa-miR-6809-3p
- hsa-miR-7977
